Organism: Homo sapiens
Source: miEAA, GO Annotations indirect mature

microRNAs (162):
hsa-miR-1-3p, hsa-miR-1-5p, hsa-miR-100-3p, hsa-miR-101-3p, hsa-miR-101-5p, hsa-miR-106a-5p, hsa-miR-106b-5p, hsa-miR-107, hsa-miR-124-3p, hsa-miR-1252-3p, hsa-miR-125a-3p, hsa-miR-125a-5p, hsa-miR-126-3p, hsa-miR-126-5p, hsa-miR-1277-5p, hsa-miR-1293, hsa-miR-1304-3p, hsa-miR-133a-3p, hsa-miR-134-5p, hsa-miR-140-5p, hsa-miR-141-5p, hsa-miR-144-3p, hsa-miR-145-5p, hsa-miR-147a, hsa-miR-148a-3p,
hsa-miR-150-5p, hsa-miR-152-3p, hsa-miR-15a-5p, hsa-miR-15b-5p, hsa-miR-16-1-3p, hsa-miR-16-5p, hsa-miR-17-5p, hsa-miR-181a-5p, hsa-miR-185-5p, hsa-miR-186-5p, hsa-miR-1909-3p, hsa-miR-193b-3p, hsa-miR-195-5p, hsa-miR-199a-3p, hsa-miR-199a-5p, hsa-miR-200b-3p, hsa-miR-200c-3p, hsa-miR-203a-3p, hsa-miR-205-3p, hsa-miR-205-5p, hsa-miR-206, hsa-miR-20a-5p, hsa-miR-20b-5p, hsa-miR-21-5p, hsa-miR-216a-5p,
hsa-miR-218-5p, hsa-miR-26a-5p, hsa-miR-26b-5p, hsa-miR-296-5p, hsa-miR-297, hsa-miR-299-3p, hsa-miR-29a-3p, hsa-miR-29b-3p, hsa-miR-29c-3p, hsa-miR-302d-3p, hsa-miR-3126-5p, hsa-miR-3163, hsa-miR-3185, hsa-miR-320a-3p, hsa-miR-329-3p, hsa-miR-330-3p, hsa-miR-335-5p, hsa-miR-338-3p, hsa-miR-338-5p, hsa-miR-34a-5p, hsa-miR-34b-3p, hsa-miR-361-5p, hsa-miR-362-3p, hsa-miR-363-5p, hsa-miR-3646,
hsa-miR-3662, hsa-miR-369-3p, hsa-miR-372-3p, hsa-miR-373-3p, hsa-miR-374a-5p, hsa-miR-374b-3p, hsa-miR-374b-5p, hsa-miR-378a-3p, hsa-miR-383-5p, hsa-miR-3924, hsa-miR-3941, hsa-miR-410-3p, hsa-miR-423-3p, hsa-miR-424-5p, hsa-miR-4263, hsa-miR-4270, hsa-miR-429, hsa-miR-4441, hsa-miR-4483, hsa-miR-4497, hsa-miR-451b, hsa-miR-4524a-5p, hsa-miR-4524b-5p, hsa-miR-4645-3p, hsa-miR-4695-3p,
hsa-miR-4709-3p, hsa-miR-4714-3p, hsa-miR-4719, hsa-miR-4735-5p, hsa-miR-4772-3p, hsa-miR-4789-5p, hsa-miR-484, hsa-miR-495-3p, hsa-miR-496, hsa-miR-497-5p, hsa-miR-503-5p, hsa-miR-504-5p, hsa-miR-5193, hsa-miR-520g-3p, hsa-miR-520h, hsa-miR-548c-3p, hsa-miR-567, hsa-miR-568, hsa-miR-5682, hsa-miR-5688, hsa-miR-5692a, hsa-miR-5692b, hsa-miR-5692c, hsa-miR-5694, hsa-miR-576-5p,
hsa-miR-598-5p, hsa-miR-603, hsa-miR-6132, hsa-miR-615-3p, hsa-miR-646, hsa-miR-6511b-5p, hsa-miR-660-3p, hsa-miR-670-5p, hsa-miR-6722-3p, hsa-miR-6736-3p, hsa-miR-6745, hsa-miR-6748-5p, hsa-miR-6754-5p, hsa-miR-6756-5p, hsa-miR-6759-5p, hsa-miR-6766-5p, hsa-miR-6769a-5p, hsa-miR-6769b-5p, hsa-miR-6787-3p, hsa-miR-6793-5p, hsa-miR-6811-5p, hsa-miR-6836-5p, hsa-miR-6838-5p, hsa-miR-6870-3p, hsa-miR-6871-3p,
hsa-miR-6873-5p, hsa-miR-6875-5p, hsa-miR-6890-3p, hsa-miR-7-1-3p, hsa-miR-7-2-3p, hsa-miR-718, hsa-miR-8077, hsa-miR-8485, hsa-miR-9-5p, hsa-miR-93-5p, hsa-miR-942-3p, hsa-miR-95-5p

microRNA set: positive regulation of axon extension involved in axon guidance (GO:0048842)
